Gene list: OVCAR-3
Species: Homo sapiens
Database: Harmonizome dataset GDSC Cell Line Gene Expression Profiles
Set type: cell line
Association: gene-cell line associations by differential expression of gene across cell lines
Measurement: gene expression by microarray

High expression (244):
PRPF31, POP4, AKT2, CILP, PAF1, TSEN34, WDR5B, RSF1, ALG8, UMPS, FBL, MEOX1, ADAM10, MRPS12, TSHR, NDUFA3, IFNAR1, TFPT, PLXNB1, UBE2G2, MUC16, SIM1, SPON1, THAP12, ABCD4,
DNAJC11, ELK4, NPR1, NF1, NDST1, NPAS3, SERTAD3, UBE4B, DIRAS2, PSMD6, DNAJC16, ATP2B2, TRAPPC10, LGALS14, NOL9, ATP5PF, NDUFC2, LHX1, STXBP6, EMX2, NOC2L, INTS11, PHF8, ZNF331, MINDY2,
H1-6, CFAP44, SUPT5H, CDH6, ZNF571, FAM107A, ZNF562, ZNF35, AK2, PDE9A, TRHDE, EIF3K, GART, PRKCI, MBOAT7, SLC20A2, SPATA2, TIMM50, PSMD8, RERE, KAT6B, LPAR3, AGAP1, CDH18, RYK,
CP, WFDC2, TUSC2, TPTE, BBOX1, ITGB8, EYA2, PELI1, FGF18, BTC, TASP1, TMEM100, KDM3B, ZFP36, ANKRD17, CCDC25, ADAMTSL3, CDC37L1, SLC35E2A, PUS7L, SCYL2, THOC7, IL1R1, VNN3P, SEC23IP,
H4C8, LSM14A, H2BC6, B4GALT5, HOXA2, LMO3, COPS3, IFT57, ADAM30, GTF2A1, EFNA2, PLD3, SMPDL3B, THOC5, H2BC4, DDX50, FMO2, MTAP, RCL1, NUS1P3, CNOT8, IL18R1, NSUN7, PART1, BRWD1,
RB1CC1, SCT, ABCA4, ERBB4, ECH1, HSF1, B3GALNT1, BMP7, TOMM70, KCNJ12, SOCS3, PPP1CB, TWF1, TWNK, VTCN1, CA2, AREL1, TRMT13, CDC23, LMCD1, CD47, CNOT3, OSBPL11, COL26A1, H4C5,
PAX8, SMU1, FAT2, NAT1, ADAMTS8, RAI14, CD200, USP16, PUM3, LINC00312, RAI2, LTN1, H2BC8, SRGAP3, SOX17, XDH, HSPBAP1, TIMM8A, RER1, CARF, USP25, MAT2B, CDK11B, FBXO22, CLDN16,
TCEAL1, PCTP, CRHR1, CSNK1G1, CWF19L1, LGR4, LGR5, LAMA1, MRPL39, DYRK1B, GPBP1L1, CLU, GMPR2, NTF3, SHMT1, NSD3, ZNF573, GUCY1B1, FAM149B1, MMD, CCNE1, SLC2A9, TBL1XR1, PAOX, GPR25,
CMTM6, EGFL6, TTC1, TRAK1, GFRA3, ARID5B, ZNF146, USP39, PITPNB, CHEK2, PLCE1, PIK3R4, MAL, EML4, GLP2R, TUSC3, APIP, SYNE2, TRIP11, COMMD9, BMPR1B, CNOT7, MEIS1, CLINT1, IFT20,
TNKS2, DYRK2, KCNG2, CETN2, FNBP1L, AVPR1A, AFG3L2, FOS, AQR, AQP5, CYTH3, ALOX15, FMR1, GPR31, GRSF1, RAPGEF3, PCM1, DFFA, SARNP

Low expression (177):
SMTN VPS4A AKT3 USP9Y SLC7A6 UBOX5 SLC26A4 COG4 SBF1 RAB8B ARHGEF9 CRYL1 PGAP6 NEB DEAF1 PDE4A AKAP8 ATP6V0B RAB5C MVD CYRIB TAOK1 NLGN1 TMC7 RAB4B
TUBG1 RNF126P1 XPO6 STX1A ZNF230 DPP6 ACOX2 RET PRR14 FARP2 PSG4 PREX2 JMJD6 IRF5 SLC43A3 MED24 CDH10 LTK GPR137 SEC61B OGFRL1 PDE6D IL1RAPL2 FSTL3 FOXJ2
TRAPPC9 RAB8A CDK5RAP2 CYB5R3 DCN ATP1B3 ADAM12 WAS WIPF2 INPP5E FANCC TFE3 DPYSL2 HAB1 SLC20A1 ERO1B ABR STX2 COL10A1 PECAM1 SLC23A2 ABCA7 KIAA1217 CSNK1G2 SOCS2
AP3D1 COL3A1 F5 POLG NCF4 RAB27B TRERF1 ZKSCAN7 IDH2 VPS11 CHRNE ACLY ARL15 CNTNAP1 ZC3H3 TTLL3 LOC399491 RUNDC3B GRM7 PHLDA1 LIMK1 RUNX1T1 AURKC EIF2B5 PMM1
ABO SLAMF7 BCKDK SLA HNRNPUL1 EMC6 MAFK HHAT NANS NNMT ARHGDIG TAFAZZIN NINJ1 COLGALT1 KLF1 CLEC1B ZNF253 DAB2 CNPY3 RO60 TLE6 GATA3 COL5A1 PDE6G GNB5
ATP6V0C CD101 SSR1 ARAP1 ARL8B CYLD SIGMAR1 XAF1 PLP1 GATAD2A KCNC4 RGS14 ZNF174 NPLOC4 FBP1 TCHH BATF3 GPC5 GPR183 MLX DES RNPEPL1 HSD17B2 MYO9B MYO1E
CYP2E1 CLSPN CARM1 TAOK2 TXN2 TEK KAT8 EGLN2 NT5C FDFT1 B3GAT3 ITGA5 ZNF710 NACC1 VEZT MYOC PTDSS2 SLCO4A1 MPG TYRO3 TIMP2 KCNK13 ANAPC2 SH3GL1 F2RL2
A4GNT CCT8L2
